Organism: Homo sapiens
Source: ChEA3 tissue library, liver
Content: genes co-expressed with the factor in samples of this tissue

Co-expressed genes (299):
SRCIN1, ANO8, MYO18A, GIGYF1, NPIPB5, PLXNB1, SH2B1, YJEFN3, PRR12, TSC2, ZMIZ2, PPIL2, SF1, CLK2, LENG8, PHF12, SNRNP70, IKBKB, BRD4, GGA1, FBRS, LRCH4, AKT2, BICRA, UVSSA,
TMEM198B, KCNC3, RP11-274B21.2, MLLT6, PRR14, ARHGAP33, RP11-206L10.2, NFIC, NPIPB3, CLASRP, KMT2D, USF2, MZF1, SYMPK, ENGASE, CTDSP1, SETD1B, SRCAP, MAU2, GAK, CRIPAK, EVL, CRTC1, ATF6B, PROCA1,
SUPT6H, PATZ1, PGAP3, EPN1, FBRSL1, PCGF2, TNK2, RARA, TYK2, STAT6, RERE, SRRM2, RAD9A, RP11-231C14.4, PLA2G6, PLEKHA6, PILRB, SLC12A9, ZNF444, CNOT3, PIP4K2B, ERBB2, STARD3, TNS2, LTBP3,
RGS12, DOT1L, COL27A1, MAP2K7, FGF7P1, ZNF76, SARM1, PTPN23, CRTC2, MDC1, GTF2IP13, ZNF512B, TNRC18, SUSD2, PROB1, GIT1, INO80E, RSKR, ZBTB7B, GTF2IP20, HEXD, NPIPB11, CIC, RGL2, GRAMD4P8,
ERBB3, D2HGDH, ATXN2L, NPIPA1, TFAP2A, TRAF4, RP11-578F21.4, POGZ, NXPH1, RFX1, ZNF862, RP11-483E23.2, RXRB, TUBGCP6, ZNF467, PPP1R13B, ANKRD30A, LLNLR-304A6.2, GOLGA2P5, WASH5P, BORCS8, FBXW4, PABPC1L, CROCC, PPP1R12C,
RP11-2G17.1, JMJD7-PLA2G4B, ANGEL1, SOX13, MT-ND1, HIP1R, TEPSIN, RECQL5, LY6G5B, FAM222B, TBC1D17, HNRNPH1P1, SLC27A1, SIPA1L3, POLR2J3, RING1, CPSF7, SLC38A10, RP11-560O20.1, CYP4Z2P, TMEM63C, SETD1A, GREB1, NBEAL2, HDAC10,
PPP6R2, RP11-5A19.5, ITIH6, C1orf159, MLXIPL, MUC6, CTD-2046J7.1, COL18A1, ARHGEF11, RTEL1-TNFRSF6B, ZMAT4, WDR97, SLC16A8, LZTR1, PARP10, MGRN1, FBXL20, NUMA1, ARID1A, FAAP100, REXO1, RNF44, POLM, CYTH2, ARHGEF10L,
CDK12, ANKMY1, UNK, SEPHS1P1, PCED1A, TSNARE1, ZC3H3, GTPBP6, ZNF865, SAP25, TJAP1, CASZ1, PITPNM2, DENND4B, MAP3K11, C1QBPP2, MCF2L, KAT2A, BLTP2, TMEM63A, ALDH3B2, NSUN5P1, SYNE2, RUSF1, ERF,
SPDYE16, WIZ, CIRBP, CCDC57, KDM2A, TNFRSF14, NISCH, MTCYBP28, TPCN1, BTBD2, ZXDC, SLC9A8, ZC3H4, TRIM26, ZSWIM8, ZNF142, SEMA4C, SYNGAP1, GPR179, SCAF1, SSH2, BAZ2A, OGFR, SIX5, HNRNPA1P14,
RNF207, ZDHHC14, CICP14, LTB4R2, ADCY5, STK36, GOLGA8F, ZNF316, CAMTA2, IDUA, CAPN15, EML3, PROSER3, RP11-184J23.2, ZBTB7A, ZDHHC8, CELSR2, SHROOM1, LMX1B, TAF4, ATN1, FAM229A, GATD1, NRBP2, PKD1P6,
SLC2A4RG, PTMS, TMEM184A, SRRT, LIMS2, RP11-384K6.6, AC006449.1, AC006449.2, ZNF513, RNF213, PRKD2, CTSZ, KIF12, MTCL2, ADAMTSL4, ARAP1, CREBBP, VN1R53P, SAMD4B, NPEPL1, GSE1, STAG3, PTOV1, PLEKHM1P1, RP11-274B21.3,
PLXNB2, SREBF1, CNOT12, MYH14, SAFB2, CFAP53P1, MT-ND2, STAG3L5P, GLI4, NCOA6, CEP164, IQSEC1, PKD1, RTEL1, KB-1562D12.2, HIP1, TPO, TLE5, SIN3B, ZNF209P, TTLL3, ELAPOR1, ATG16L2, ADCY6

Transcription factor: MBD6 (methyl-CpG binding domain protein 6)
